GO term: electron-transferring-flavoprotein dehydrogenase activity
Species: Canis lupus familiaris
Database: Gene Ontology annotations
Description: Catalysis of the reaction: a ubiquinone + reduced [electron-transfer flavoprotein] = a ubiquinol + H+ + oxidized [electron-transfer flavoprotein].
Identifier: GO:0004174
Parent terms: is a electron transfer activity; is a oxidoreductase activity, acting on the CH-NH group of donors, quinone or similar compound as acceptor
Aspect: molecular function
Evidence codes: IBA biological aspect of ancestor; IEA electronic annotation

Genes annotated directly (2):
- ETFDH (electron transfer flavoprotein dehydrogenase): enables, IEA; IBA
- AIFM2 (AIF family member 2): enables, IBA; IEA
